Organism: Homo sapiens
Source: Enrichr library ENCODE and ChEA Consensus TFs from ChIP-X
Set type: target genes near binding peaks of a transcription factor in ChIP experiments

Genes (1094):
AAK1, SCAMP3, NFXL1, ZNF45, ZNF189, ZNFX1, BRME1, PPP1R13L, SERTAD3, SCAF1, LINC00235, CNOT4, FARSA, ELOC, WAPL, BLOC1S5, ACBD5, HSPB6, FBXO9, UQCRH, PGM2L1, ZNF79, MIR22HG, VTI1B, ZNF146,
ZNF567, ZNF624, NR6A1, SRCAP, TMEM79, KLHL28, ZNF219, SF3B5, ZNF222, PRORP, CDC40, ZNF460, VIPAS39, SLC29A2, ZNF175, WASF1, NTHL1, ZNF230, SMIM13, SLC4A2, SYMPK, LTA4H, TSC2, HIRIP3, COMMD9,
TRIM16, UCKL1, RALBP1, ZNF451, KAT7, INO80B-WBP1, PHB1, SNORD1C, LINC00273, ESCO2, ARHGAP44, MIR636, MSL3, SRSF2, SNORD35B, CWC22, CDC45, ENKD1, TRPC4AP, SSR2, MRPL54, KBTBD7, ZNF586, WDFY2, STX4,
CALCOCO2, BICD2, TP53, SF3B2, CNPY2, AHCTF1, MTRF1, LMAN2, CDK5, CIZ1, FBXO15, ZNF419, KBTBD8, TMEM115, CENPL, RAB30, HIKESHI, PSMD2, DNM2, MINDY4, RDH10, LRRC41, INVS, EXD2, ZNF417,
CC2D2B, SESN1, RANGAP1, TTLL4, SSR3, IFRD2, GPBP1L1, TSNAX-DISC1, DNAJB12, ZNF717, TPX2, NOP53, SCAMP4, ZNF850, ZFP14, PUS3, XPOT, CRADD, FBXL9P, ZNF582, SUCLG1, DAAM1, SGF29, CDK8, VPS35L,
CDK5RAP2, POGLUT2, NFKBIL1, MRPS25, STARD10, TOR1AIP1, GRWD1, MTTP, SRRM2, MTMR8, RPS20, MIR3124, PRPF31, MDH1, RPL12, PAFAH2, EXOSC4, PEMT, WWOX, DDX49, PABPC1, SLC68A1, ENTREP3, SMUG1, PSMD11,
DARS2, FBXW11, ORMDL3, HCFC1R1, REXO2, MAD2L1BP, TRAPPC2B, POLRMT, OSCAR, SWT1, PPCDC, RIC8B, GFUS, APLF, ZC3H11A, KPTN, TMED5, UBAC1, NOSIP, NDUFB10, HEXIM2, NUP205, ZNF37BP, MEX3A, ZNF565,
IFT20, CWC27, TRAPPC13, LRWD1, HIGD2A, SNORA16A, SHKBP1, NR1H3, NDUFS3, ZNF573, EDEM2, NUTF2, CEP350, FANCG, RPL32, ZNF354B, TTC33, ZNF614, ATP6V0B, KAT2A, ZNF862, ATG4A, UFSP2, MEN1, FHIT,
PEX26, TOB2, MICOS13, SUCO, UBXN8, WNK1, ACLY, ACP2, ZNF776, SHLD1, ING3, METTL3, ATG4C, ZNF436-AS1, TSNAXIP1, COA3, BCL6, CLPP, MIR4738, UBR2, ZNF200, INPP5B, MRPL50, WRAP53, UBE2H,
MFSD11, MYBL1, ABLIM2, UBE2V1, ZRANB3, ZNF354A, EXOC4, STK40, ARV1, ZNF605, ZNF260, RFX1, ZNF169, ZNF350, ZNF416, GTF2I, LMTK3, C19orf44, NAPB, BUB3, WDR87, CPEB3, PRIM1, WDPCP, TSNAX,
ZFP37, AP5S1, LMNB2, DDX25, RTEL1-TNFRSF6B, DERL1, RSBN1, POLR1B, NAA38, GAPVD1, VAPA, CCDC124, RAD18, KBTBD4, ZNF25, TPR, TMEM94, SAP30, LRSAM1, MTM1, RAB34, CCDC163, ATP5PF, CYB561D2, ZNF569,
ZNF552, LYSMD1, DEDD, IRF2BP1, ESPL1, EXOSC1, PANK3, ARID4B, ELP6, GSK3A, JTB, HMG20A, USP31, ZNF691, ZNF570, EIF2S2, CCDC191, CRK, MED27, MAP3K12, CYB5D1, TERF2, FBXO46, EIF5B, FDPS,
FYCO1, PTBP1, CAPN15, TSACC, ACADVL, GGPS1, MEPCE, FBXL19-AS1, CARD8-AS1, RNF121, ZSWIM8, FEM1A, UBA1, CEP170, VPS41, CHCHD4, ZNF585A, RBM41, U2AF1L4, AAMP, CCDC28A, PHF13, PSMD10, ERP44, FUZ,
HSPH1, TMEM258, C2CD3, TTC41P, TTC1, TMEM160, ZFP91, PANK4, PRKCI, SNX1, DYNC2LI1, MKKS, PA2G4, USP30, RPL7, CCDC25, EIF2B4, STRA13, SNX16, WRAP73, NMT1, MRPL24, ZNF317, C1orf174, RETSAT,
RAB5C, IFTAP, CPEB4, TXNDC9, VMA22, CREBL2, MZF1, GMPPA, NUCB1, GUSB, KATNB1, NKIRAS1, SNW1, EDEM3, INTS9, PURG, GEMIN6, TBC1D17, ZNF571, PPP4R3B, CHAC2, LIN7B, ZNF227, KCTD21, SLC35B4,
TFAP4, MRPL42, SIPA1L3, C16orf86, SDCCAG8, HBP1, MVB12A, LIN37, TOR2A, STRIP1, BCKDK, CC2D1A, TBC1D31, CTU1, SUFU, SCNM1, VRK1, ITSN1, HMBOX1, C8orf76, FBXL18, CCDC150, ZNF225, DFFA, ZNF815P,
MIR611, RBL1, ZFP91-CNTF, PRCC, CDC26, ZDHHC16, ATP5MF, TBC1D8B, IPO7, TIAL1, GPR137, TMEM102, WDTC1, SPAST, THAP2, DDX23, ZNF140, CDCA3, AMN1, RNASEH2A, DNAJC17, ZNF32, WBP2, ZNF566, KMT2D,
DHX33, FAM78A, LAMTOR2, STXBP5, RPS7, ZNF234, PSMB5, GUSBP11, ERAL1, SPC25, WASHC3, CNTD1, FOXA3, UBL7, ODAD3, USP35, IGSF9, EIF2A, ZNF688, CXXC1, N4BP2L2, TMEM33, EMSY, TMEM208, SESN2,
HTRA2, ZNF805, TMEM101, ZNF224, SYT3, SMPD3, ESS2, COX7C, ZFP1, CCDC174, SIRT4, PTOV1, LOC100270804, PEAK1, AHSA1, RALGAPA2, CEP97, ADAT3, AURKAIP1, TIMM13, ATP5MF-PTCD1, TIMM21, TFPT, EXOC6B, FTO,
SNHG12, TOE1, CCT3, KATNAL1, EIF3B, ABCF2, GATB, TAF6, USF1, DYM, RPGRIP1L, RPL29, APBA3, RPLP2, SH3BP5L, LOC100379224, SLC25A19, RPP30, SHPK, NFKBIB, PNKD, APH1A, LRTOMT, KRR1, BLOC1S5-TXNDC5,
PASK, TRMT1L, ZFYVE19, SLIRP-OT1, PPP6C, ZNF500, ABCB8, GID4, BOLA1, TOGARAM1, CFDP1, ZNF485, CIAO1, TMEM11, TULP2, CEP162, LOC100287944, GABPA, GMPR2, MORF4L1, ING4, DPM2, LOC100507250, WRNIP1, DIMT1,
ATP5F1D, BBS9, ENY2, ZNF235, PRR14, EMG1, SKIC3, TMEM143, CIAO2A, FASTKD1, FBXO48, ZNF133, TSSK6, SLC38A7, DFFB, CLHC1, RPL18A, ZNF584, CDK19, CSTF2T, ARSK, AUP1, UBQLN4, POLK, RPL23A,
IPO8, ZNF284, ABCC5, NUMA1, FAM234B, AFG1L, MAU2, STK25, AP2B1, SLC35E2A, CCDC18, SNAPC3, CDC25A, ZNF112, DNAJB13, LPXN, NUP107, TTLL11, HSP90B1, MRPS22, GALM, SYT5, NUP153, MON1A, RPS3,
C8orf44-SGK3, CTF1, ADCK1, ZNF274, TMEM69, ZFR, GTPBP2, NFATC2IP, FTSJ3, FBXL19, QTRT2, IQGAP3, ZNF444, FGD6, SNORD54, TMEM245, PSMD4, UBXN4, AKIRIN2, ALG14, ZW10, FNTB, LOC728752, ZNF837, ZFYVE1,
TUFM, C19orf81, NCLN, CALCOCO1, DUS3L, RBL2, POLR2E, ZNF549, FTSJ1, ATL3, IFT70A, DHX30, UBALD1, TMOD3, DDX47, TMEM186, YWHAG, ZNF2, MAMSTR, KNSTRN, PPP1R12B, IFT70B, DCAF17, CSDE1, PELI1,
KIAA0319L, MIR4426, RRM1, PCED1A, POP1, ZNF628, NOP14, AIRIM, RABAC1, FTL, PPP2R3C, RPL8, NDUFA3, WDR81, PACRG, LOC100133315, KLHL24, RAD51B, HACE1, BTRC, ZNF221, MED11, CENPT, NELFA, CEP290,
SLMAP, LEMD2, JOSD2, LUC7L, CTDP1, ZNF589, PAGR1, M6PR, NOP16, FAM168A, ZNF436, CLDND1, PIGU, RPL15, ZNF554, METTL17, PSMC5, CSRNP2, AHCYL2, C8orf44, IZUMO1, THRAP3, ABL1, CHCHD6, CHMP4B,
RPS11, SHMT2, RAB1A, ELMOD3, ZFC3H1, RPS6KB2, BORCS7-ASMT, MGRN1, CLPB, GPT2, CNIH4, DPH2, TMEM109, CCDC126, HACD2, ITPR1, DYNC2I2, NTAN1, DYNC1I2, SERBP1, ARPP19, SLC35E2B, UNK, NCDN, RPP40,
ZNF24, ZNF134, EMC7, ZFYVE28, DESI2, ZNF155, TRAF7, SMG5, RACGAP1, BRMS1L, MRPL44, VPS50, RRAS, PMM2, BUB1B, LRRC45, RAB8B, MTR, SETMAR, ENOX2, ZMAT5, TTI2, MAF1, VEZT, ACP6,
ZNF587, CERT1, SUGP1, TNPO2, LHPP, MIR4781, SNORA7A, ZNF484, TBX6, THAP11, TCEANC2, CFAP95, ZNF304, RPL32P3, RAB29, DCAF1, TMEM43, LOC100507462, TSSC4, DNM1, CMPK1, POLR1G, HDAC8, ZNF226, ZNF449,
CHCHD3, CEP104, ZNF26, DPF1, MYLK-AS1, DNAAF3, UBAP2, NDC1, RANBP10, SFXN5, SNORD12B, DLG4, SERP1, ZNF239, ZNF420, C7orf25, RAB1B, ZNF37A, GDE1, IFT46, MRPL32, UFD1, IPO13, RNASEH2C, DCP1A,
CARS1, BIVM, HSD11B1L, SEC11C, SCRIB, TTC13, C19orf53, GDAP1, FAM222A, TARBP2, TMEM161A, RIDA, THAP1, BANP, PSMC3, JARID2, ZC3HC1, SREK1IP1, AP2S1, BORCS7, CDIPT, HSBP1, STAU1, ZNF331, PRKCSH,
ETFDH, MRPL11, ZNF74, CFL1, RPIA, SLX4IP, BET1, ADO, CLINT1, ZNF233, BAD, PRRG2, ZNF181, CLDN12, ZNF211, NUDCD1, GPR108, PTDSS2, SNORD12C, SCAND2P, ZFAS1, ZCWPW1, ZNF84, CA11, ZNF774,
MRPL19, FSD1, LSM10, ATP5PO, STRADB, KLHDC3, PHF23, AKT1S1, PRPF4, IFT74, TBC1D23, GLO1, DNM1L, LCORL, SNORD60, PDCD10, ACAD8, ZNF17, ZNF551, PHF12, DRC7, LMAN2L, METTL26, SYNGR4, R3HCC1L,
PLEKHA1, MEA1, TOR1AIP2, TRUB1, HAUS6, PPP1R12C, PPIL2, NEDD8, COPE, TMEM127, TRAPPC3, CDCA8, SERPINI1, LETM1, NDUFA13, ECH1, TOR1A, DOCK4, PGBD4, ZUP1, SEL1L, ZSCAN22, SLC25A53, PROSER3, DMAC1,
ZNF277, MAX, ZCCHC7, CTIF, PSMC4, EIF1B, PPP1R7, PTCD3, NEDD8-MDP1, FBXO38, ZNF180, VRK3, CAPN10, RAD51, CALR3, ZNF749, SNX27, DPP9, L3MBTL2, RPS13, TPGS1, TRMT10B, ASXL1, UTP11, METTL8,
CCDC22, PLAA, NCOA3, FEN1, ZSCAN2, PRKN, GSPT1, SLC37A3, PPRC1, VKORC1, ANKRD13A, TRAK2, SNORA44, THOC6, CIAO3, DGAT1, VPS45, PRPF19, PHLPP1, FIS1, ZNF747, IPPK, SIRT2, RPL6, BABAM1,
CRTC2, TRMT10A, MITF, PSMB4, TMTC3, MIR638, ZNF268, RPS27A, MPI, ZNF165, CLEC16A, USP48, ZSCAN20, IMP4, ZNF223, WDR59, LMBRD2, SLC52A3, MARS1, MUTYH, SPECC1, ZNF689, INO80E, PNPLA6, CLP1,
GPKOW, POLR1A, MAP2K6, DPAGT1, BOD1, R3HDM1, USP5, RPS26, ZNF548, MIGA1, PHACTR4, ADAT1, DCAKD, HSPA13, ALKBH8, LRGUK, ZNF530, UBA52, SNAPIN, SNORD42B, CEP57L1, NOS3, TIMM22, TMED10, FAM185A,
C1orf159, ZNF286A, PPME1, SLC38A9, MIR3652, ARMH3, ZNF527, HSCB, ZNF782, NUDT13, ZNF337, BIRC5, KBTBD6, C12orf43, ZNF599, ZNF324B, ATP6V1G2, DPM3, ZNF384, VCPIP1, MTMR9, PCM1, DDA1, GINS3, TRIM23,
DNAJC28, ODR4, PSMB6, CHEK2, ZNF473, CPAP, PSENEN, NT5C3A, WRN, MARCHF5, UBL3, CCDC146, ZCCHC8, ARMC5, ST3GAL2, ZNF446, SNORD15A, PHB2, MMACHC, EML6, TMEM59, FBF1, ZNF343, SPEF1, SHARPIN,
ACTR1A, SMARCAL1, DCTN2, CAND1, CARD8, DNAJA3, HSPB9, INO80B, PPP2R5B, MED15, AP2M1, LARS1, NICN1, C4orf46, NDUFS7, CTNS, CNOT1, ZNF546, ERI3, DNAJC18, ZNF286B, GRK4, CCDC117, RTEL1, ZNF283,
CLPX, TFEB, TMED9, EXO1, SKP2, RBBP9, ZBTB7A, SZRD1, ADSS2, TM9SF4, RDH14, DSTYK, VPS16, RAB7A, PSMA2, RDH11, SNX17, ZDHHC14, SLF2, ARID5A, CRYZL1, ALKBH4, ZNF547, ATPAF2, FCSK,
FAM53C, CCDC90B, TNFAIP1, UQCR10, MYORG, MAP3K10, LOC100130987, CNPY4, C11orf58, THYN1, COX7B, PDE6D, LINC00652, MED24, NPRL2, RTTN, RBM6, CCP110, XPO6

Set: SIX5_ENCODE
